PMC7729199-Table 2.XLS-up T Vs C-Unnamed 7
Homo sapiens, Enrichr library Rummagene signatures

Study: PMC7729199
Set type: gene sets mined from supplementary tables of open-access papers
Resource: https://rummagene.com/

Labelled up (913):
ABCB10, ABCB11, ABCB4, ABCC1, ABHD14A, ABL1, ACAA2, ACAD11, ACD, ACO1, ACOX2, ACTR3, ACY3, ADAM20, ADAM23, ADAMTS17, ADAMTS20, ADAMTSL3, ADAMTSL5, ADGRA2, ADGRE2, ADGRE5, ADGRG4, ADRA2B, ADRB3,
AFAP1L1, AGAP1, AGAP2, AIM2, ALDH2, ALDH3A1, ALG1, ALG1L2, ALOX15, AMBRA1, AMDHD1, ANAPC7, ANGPTL4, ANKFN1, ANKRD16, ANKRD61, ANKS1A, AP5B1, AP5Z1, APAF1, APLNR, APPL2, ARB2A, ARFGEF2, ARFIP2,
ARHGAP17, ARHGAP40, ARHGAP9, ARHGEF10L, ARHGEF15, ARID3A, ARMC1, ARPC1A, ARPC2, ARRDC1, ASB11, ASB9, ASCC3, ASCL3, ASXL2, ATF1, ATG4A, ATP13A1, B3GAT1, B3GAT3, BATF2, BBS12, BCL6B, BEST1, BFSP1,
BGLAP, BHLHA15, BICRAL, BIN3, BLOC1S4, BMAL1, BMP1, BMP6, BORCS8-MEF2B, BSN, BST1, BTD, BTG3, BTNL9, BUD31, C2CD4C, CABP2, CACFD1, CACNA1B, CAMK2B, CAPN5, CAPN6, CAPZA2, CARHSP1, CASP12,
CBARP, CBLL1, CBLL2, CCDC166, CCDC8, CCDC85A, CCL2, CCL7, CCM2L, CCND1, CCNE2, CCNO, CD33, CD40, CD44, CD6, CD7, CDA, CDC50B, CDH17, CDH8, CDK15, CDKL2, CDR2L, CDSN,
CEBPE, CELA3A, CELA3B, CEP126, CEP68, CEP70, CEP78, CERK, CFAP119, CFAP276, CGB1, CGB2, CGB3, CGB5, CGB7, CGB8, CHD6, CHRND, CIAPIN1, CIPC, CLDN20, CLEC18A, CLEC18B, CLEC18C, CLIC5,
CNNM2, CNOT2, CNP, CNTRL, COG5, CORO7, COX8A, COX8C, CRBN, CRCP, CREB1, CRHR1, CRHR2, CRISP1, CRLF2, CRMP1, CSH1, CSH2, CSHL1, CSN2, CSNK2B, CST9, CST9L, CST9LP1, CTLA4,
CTSK, CTSZ, CXCL16, CYB5R3, CYBA, CYP11A1, CYP11B1, CYP11B2, CYP3A43, CYP3A5, CYRIB, CYSTM1, DACT1, DACT3, DAP, DCAF12L1, DCAF12L2, DCN, DCPS, DCXR, DDX10, DEFA5, DENND2B, DERL3, DGCR8,
DHRS7B, DHX16, DHX8, DKC1, DKK2, DLGAP4, DLK2, DMC1, DMRTB1, DNAAF1, DNAAF5, DNAH10, DNAJA4, DNAJC12, DNAJC17, DNASE1, DOCK10, DOLPP1, DPAGT1, DRAXIN, DUSP18, DUSP5, DUSP7, DYNC1LI1, DYNC2I2,
DYRK1B, EBAG9, ECE1, ECT2, EDNRB, EHD3, EHD4, EIF3F, EIF3M, EIF4E1B, EIF6, ELL, EMC2, EMILIN1, EML4, EMP3, EMX2, ENPP1, ENTR1, EPAS1, EPB41L4B, EPHA4, EPHB1, EPS15, ERCC6L,
ERICH6, ETFBKMT, F8A1, F8A2, F8A3, FA2H, FAM117A, FAM149A, FAM177A1, FAM184A, FAM187B, FAT3, FBLN1, FBXW5, FCRL3, FCRL5, FCSK, FER1L5, FGD3, FGF22, FGFR2, FLNA, FLOT1, FMNL2, FOSL2,
FOXA3, FOXL1, FRG1, FRS3, FSHR, FURIN, FUZ, FXR2, FYCO1, FYRD1, G2E3, GABRA6, GARIN3, GAS2L2, GFI1B, GGT1, GGT2P, GGT3P, GGTLC1, GGTLC2, GGTLC3, GH1, GH2, GHSR, GLIS1,
GLRX, GNPNAT1, GNS, GOLIM4, GPAT4, GPBAR1, GPC2, GPS2, GPX2, GRAMD4, GRM6, H2AC4, H2AC8, HABP4, HEPHL1, HGH1, HID1, HIF3A, HNF1A, HOOK1, HOXA9, HS1BP3, HS3ST1, HSP90AB1, HSP90AB3P,
HSPB2, HTR1A, HUWE1, IBA57, IFNA1, IFNA10, IFNA13, IFNA14, IFNA16, IFNA17, IFNA2, IFNA21, IFNA4, IFNA5, IFNA6, IFNA7, IFNA8, IFNGR1, IFNGR2, IFNL1, IFNL2, IFNL3, IFT172, IFT22, IGFBP4,
IGSF21, IGSF9B, IL12RB2, IL6R, INHA, INPP5J, INSYN1, INTS10, IPCEF1, IPO5, IQCJ, IQCJ-SCHIP1, ISG20L2, ISLR, ISYNA1, ITLN1, ITLN2, JMJD8, KALRN, KCNA6, KCND2, KCNE1, KCNG2, KCNH6, KCNH8,
KCTD13, KCTD17, KDM5A, KDM7A, KHDRBS3, KIAA0408, KIAA0825, KIAA2013, KIF18B, KIR2DL1, KIR2DL2, KIR2DL3, KIR2DL4, KIR2DL5A, KIR2DL5B, KIR2DP1, KIR2DS1, KIR2DS2, KIR2DS3, KIR2DS4, KIR2DS5, KIR3DL1, KIR3DL2, KIR3DL3, KIR3DP1,
KIR3DS1, KLF2, KLHL33, KLK15, KLK7, KNL1, KPTN, KRI1, KRT25, KRT74, KRT78, KRTAP10-1, KRTAP10-10, KRTAP10-11, KRTAP10-12, KRTAP10-2, KRTAP10-3, KRTAP10-4, KRTAP10-5, KRTAP10-6, KRTAP10-8, KRTAP10-9, KRTAP2-1, KRTAP2-2, KRTAP2-3,
KRTAP2-4, KRTAP5-10, KRTAP5-2, KRTAP5-7, KRTAP9-2, KRTAP9-3, KRTAP9-4, KRTAP9-6, KRTAP9-7, KRTAP9-8, KRTAP9-9, KXD1, LAIR1, LAIR2, LAPTM5, LGR6, LHB, LHX8, LIG3, LINC02210-CRHR1, LRRC24, LRRC39, LRRC75A, LRRN4, LRRTM3,
LSM8, LTA, LY9, LYPLA1, MACF1, MAGIX, MAJIN, MAML1, MAP1LC3A, MAP1LC3B, MAP1LC3B2, MAP3K3, MAPK12, MAPK1IP1L, MAPK6, MAPKAPK2, MAPKAPK3, MARCHF3, MARCHF6, MARCHF8, MCF2L, MCHR1, MDGA1, MED25, MEF2B,
METRNL, METTL1, MFAP3L, MGST1, MIB2, MICU3, MISP, MLEC, MLLT11, MMEL1, MMRN1, MOB2, MON1B, MRAS, MRPL10, MRPL39, MRPL51, MRPS12, MRPS6, MS4A18, MT-ATP6, MTARC2, MTIF3, MTMR9, MTX1,
MUC20, MUC3A, MUC3B, MUTYH, MXI1, MYH11, MYL2, MYMK, MYO5B, MYO9B, NANOG, NANOGP1, NANOGP8, NAXE, NBR1, NCAM1, NCOA1, NDNF, NDRG4, NDUFA3, NDUFAF6, NDUFS7, NECAB3, NECAP1, NEFM,
NEIL2, NEK7, NFIB, NIN, NIPAL3, NKX2-2, NKX3-1, NLE1, NME6, NOPCHAP1, NOS2, NOXRED1, NPAS2, NQO2, NR2E1, NR3C2, NT5E, NTNG1, NUDT8, NYNRIN, OBP2A, OBP2B, ODF4, OLFML1, OPRD1,
OPRL1, OR10G2, OR10G6, OR13C9, OR2A2, OR2T12, OR2T33, OR2T6, OR2T8, OR5AU1, ORAI2, ORMDL3, OTC, OTUB1, OTULIN, P2RX2, PABPN1L, PADI3, PAK3, PAK4, PAN3, PANX2, PARP3, PARP9, PCDHGA1,
PCK1, PCP4L1, PCYT1A, PDCD1, PDE3A, PDIA5, PDSS2, PELI1, PEX10, PEX5, PFN4, PHB1, PHC2, PHKG2, PIANP, PIK3R4, PINX1, PITPNM3, PITX3, PKP4, PLA2G4D, PLD2, PLEKHA7, PLIN4, PLPPR4,
PLSCR4, PLXDC2, PNPLA3, PNPLA5, POC5, POLG2, POLL, POU3F2, POU4F1, PPARG, PPIF, PPP1R12C, PPP1R16B, PPP1R1A, PPP1R9A, PPP6R1, PRDM12, PRDM5, PRG4, PRICKLE3, PRKCSH, PRMT7, PROK1, PROM2, PRR11,
PRR7, PRRC2A, PRXL2B, PSD4, PSMB10, PSMG2, PTCH2, PTCHD4, PTGFRN, PTHLH, PTPN7, PTTG1, PTTG2, PTTG3P, R3HCC1, RAB11FIP1, RAB2B, RAI1, RASGRP4, RASL10A, RASL10B, RBBP8NL, RCOR3, REM2, REN,
REPIN1, RFLNB, RFPL1, RFPL2, RFPL3, RFPL4A, RFPL4AL1, RFX4, RGMA, RGS11, RGS8, RHAG, RHOT2, RITA1, RNASE1, RNF10, RNF103, RNF121, RNF212B, RNLS, ROBO3, ROR2, RPA2, RPE65, RPL3,
RPL32, RPS6KA1, RRP1B, RRP9, RSKR, RTL5, RUFY1, SAPCD2, SBSPON, SCAMP1, SCX, SDAD1, SDC4, SDCBP2, SDF2L1, SDHA, SEC13, SEMA4B, SEMA4D, SEMA6A, SEPTIN1, SERINC5, SERPINF2, SERTAD3, SEZ6,
SGCE, SGTA, SH3BP1, SHISA5, SIDT2, SIGLEC6, SIRT3, SIT1, SLC11A1, SLC12A8, SLC14A2, SLC15A1, SLC17A5, SLC18A3, SLC19A3, SLC22A17, SLC25A1, SLC25A26, SLC35C1, SLC35E4, SLC38A1, SLC39A3, SLC46A1, SLC4A1, SLC52A1,
SLC52A2, SLC6A16, SLC6A17, SLC7A14, SLC9A5, SLCO2A1, SLPI, SMCP, SMG6, SMN1, SMN2, SMPDL3A, SMTNL1, SNRNP48, SOAT1, SORBS2, SORCS3, SP4, SPATA25, SPEG, SPINDOC, SPINK5, SPINT1, SPOCK2, SPON1,
SPOPL, SPRR1A, SPRR1B, SPRR2A, SPRR2B, SPRR2D, SPRR2E, SPRR2F, SPRR2G, SPRR4, SPSB1, SREBF2, SRMS, SS18, SSNA1, ST3GAL3, ST3GAL4, STAMBPL1, STARD3NL, STARD8, STAT6, STK32B, STKLD1, STMN3, STOML3,
STRA6, STX2, STX8, SULT1A1, SULT1A2, SULT1A3, SULT1A4, SYNE4, TAF10, TBC1D14, TBC1D22A, TBC1D9, TBCK, TCIRG1, TCOF1, TCP11X2, TEAD4, TENT4B, TENT5A, TENT5B, TESK2, TET3, TFDP1, TFDP3, TGIF2,
TGM6, THAP4, THPO, TICAM1, TIGD5, TIMM44, TK2, TLCD3A, TLCD3B, TLNRD1, TLR7, TLR9, TM7SF2, TMC5, TMEM130, TMEM134, TMEM169, TMEM174, TMEM213, TMEM234, TMEM37, TMEM63A, TMEM63B, TMEM97, TMOD1,
TNFRSF10A, TNFRSF10B, TNFRSF10C, TNFRSF10D, TNFSF15, TNS2, TNS4, TOM1, TOR1AIP1, TPO, TPTE, TPTE2, TRAK1, TRDN, TRIM25, TRMT61A, TTBK1, TTC38, TTC8, TTLL3, TUBA1C, TUBA3C, TUBA3D, TUT1, TWSG1,
TXNDC2, TYW2, UBE2Q1, UBE2V2, UGP2, UGT1A10, UGT1A7, UGT1A8, UGT1A9, UNC5CL, UNC5D, UNG, UPF3A, UPK1A, UPP1, UQCRC2, UQCRH, UQCRHL, USP11, USP38, UTP23, UVRAG, VARS2, VDR, VPS26C,
VPS35, VPS53, VWA1, WBP1L, WDR1, WDR26, WFDC10A, WFDC10B, WIPF1, WT1, XCR1, XIRP2, YBX2, ZBTB7A, ZC3H12D, ZC3H14, ZDHHC18, ZDHHC24, ZFP42, ZFP92, ZFYVE19, ZFYVE9, ZKSCAN5, ZNF180, ZNF281,
ZNF324, ZNF324B, ZNF367, ZNF414, ZNF496, ZNF585A, ZNF585B, ZNF664, ZNF689, ZNF696, ZNF804A, ZNHIT3, ZP3
